Organism: Homo sapiens
Source: Harmonizome dataset CTD Gene-Chemical Interactions
Set type: chemical
Association: gene-chemical associations by manual literature curation
Measurement: association by literature curation

Genes (62):
SLC18A2 GDNF RELA PIN1 SLC1A1 TNF EIF2AK2 VIP IL6 SLC2A1 SLC6A3 GPX1 EN1 RET XBP1 RAB8A GAP43 BAX HMOX1 EIF2A NR4A2 BDNF DDIT3 MAOB BCL2
SLC40A1 SP1 SNCA BAD RAB5A UCHL1 CASP9 EN2 TFAM ABCG2 OCLN MAPK3 SOD2 RAB3A TJP1 IL1B GSTA4 MAPK1 AKT1 GRIN1 TH MT3 NOS1 GSK3B CYC1
MTOR PARK7 NOS2 PTGS2 HIF1A NFE2L2 PRKN GFAP CASP3 CAT NRF1 CYP2D6

Set: 1-Methyl-4-phenyl-1,2,3,6-tetrahydropyridine
A tetrahydropyridine that is 1,2,3,6-tetrahydropyridine substituted by a methyl group at position 1 and a phenyl group at position 4. (Chemical Entities of Biological Interest Ontology, CHEBI_17963)
Link: http://ctdbase.org/detail.go?type=chem&acc=D015632
